Organism: Homo sapiens
Source: miEAA, miRWalk GO mature

microRNAs (68):
- hsa-let-7b-5p
- hsa-let-7d
- hsa-let-7d-5p
- hsa-let-7e
- hsa-let-7e-5p
- hsa-let-7g-5p
- hsa-miR-1-3p
- hsa-miR-101-3p
- hsa-miR-103a-3p
- hsa-miR-106b-5p
- hsa-miR-122-5p
- hsa-miR-124-3p
- hsa-miR-125a-5p
- hsa-miR-125b-5p
- hsa-miR-1296-5p
- hsa-miR-132-3p
- hsa-miR-149-5p
- hsa-miR-151a-5p
- hsa-miR-155-5p
- hsa-miR-15a-5p
- hsa-miR-17-5p
- hsa-miR-182-5p
- hsa-miR-191-3p
- hsa-miR-192-5p
- hsa-miR-193b-3p
- hsa-miR-19b-3p
- hsa-miR-20a-5p
- hsa-miR-21-5p
- hsa-miR-215-5p
- hsa-miR-22-3p
- hsa-miR-221-5p
- hsa-miR-222-3p
- hsa-miR-23a-3p
- hsa-miR-26a-5p
- hsa-miR-26b-5p
- hsa-miR-27b-3p
- hsa-miR-296-3p
- hsa-miR-30a-5p
- hsa-miR-30c-5p
- hsa-miR-30e-3p
- hsa-miR-30e-5p
- hsa-miR-320a-3p
- hsa-miR-324-5p
- hsa-miR-328-3p
- hsa-miR-335-5p
- hsa-miR-342-5p
- hsa-miR-373-3p
- hsa-miR-375-3p
- hsa-miR-423-5p
- hsa-miR-484
- hsa-miR-504-5p
- hsa-miR-590-3p
- hsa-miR-615-3p
- hsa-miR-7-1-3p
- hsa-miR-7-5p
- hsa-miR-744-5p
- hsa-miR-760
- hsa-miR-769-3p
- hsa-miR-877-3p
- hsa-miR-9-5p
- hsa-miR-92a-3p
- hsa-miR-92b-3p
- hsa-miR-92b-5p
- hsa-miR-93-3p
- hsa-miR-93-5p
- hsa-miR-940
- hsa-miR-96-5p
- hsa-miR-98-5p

microRNA set: GO0005097 rab gtpase activator activity
